Structure: SMBDL
Species: Caenorhabditis elegans
Database: WormBase anatomy annotations
Description: Ring motor neuron/interneuron, has a posteriorly direct ed process that runs sublaterally
Identifier: WBbt:0004976
Parent terms: is a SMB; is a head neuron; is a embryonic cell; part of ventral ganglion (ant)

Genes expressed here (29):
- acr-15 (Acetylcholine receptor subunit alpha-type acr-15): uncertain, WBPaper00028761
- acr-2 (Acetylcholine receptor subunit beta-type acr-2): WBPaper00060815
- ceh-24 (Homeobox protein ceh-24): WBPaper00003015; WBPaper00050847; WBPaper00060123; 1 more | enriched, WBPaper00061340; WBPaper00065841
- ceh-44 (Homeobox protein cut-like ceh-44): WBPaper00060123 | enriched, WBPaper00061340
- ceh-89 (Homeodomain-only protein): WBPaper00060123 | enriched, WBPaper00061340; WBPaper00065841
- cho-1 (High-affinity choline transporter 1): WBPaper00049020; WBPaper00060815
- cog-1 (Homeobox domain-containing protein): WBPaper00005610; WBPaper00060123
- dma-1 (LRRCT domain-containing protein): uncertain, WBPaper00040470
- efn-2 (Ephrin RBD domain-containing protein): WBPaper00044067 | enriched, WBPaper00061340; WBPaper00065841
- exc-7 (RRM domain-containing protein): WBPaper00058767
- flp-12 (FMRF-Like Peptide): WBPaper00024197; WBPaper00048472; WBPaper00060815 | enriched, WBPaper00065841
- glr-4 (GLutamate Receptor family (AMPA)): WBPaper00060815 | enriched, WBPaper00065841
- hecw-1 (E3 ubiquitin-protein ligase hecw-1): partial, WBPaper00044287
- lad-2 (Ig-like domain-containing protein;Neuroglian): WBPaper00060815 | enriched, WBPaper00065841
- lim-4 (LIM/homeobox protein lim-4): WBPaper00048472; WBPaper00049020; WBPaper00060123; 1 more | enriched, WBPaper00061340; WBPaper00065841
- lin-41 (Protein lin-41): WBPaper00061922
- nlp-49 (Neuropeptide-Like Protein): WBPaper00055247 | enriched, WBPaper00065841
- npr-1 (Neuropeptide receptor npr-1): WBPaper00005512; WBPaper00033058; WBPaper00050713
- odr-2 (Homolog of Odr-2 (Two);Protein quiver;Protein sleepless): WBPaper00004498
- ser-2 (G-protein coupled receptors family 1 profile domain-containing protein;Tyramine receptor Ser-2): WBPaper00060815
- sox-3 (Transcription factor sox-3): WBPaper00047042 | enriched, WBPaper00061340; WBPaper00065841
- unc-17 (Vesicular acetylcholine transporter unc-17): WBPaper00049020
- unc-29 (Acetylcholine receptor subunit beta-type unc-29): uncertain, WBPaper00042229
- unc-42 (Homeobox protein unc-42): WBPaper00003555; WBPaper00049020 | enriched, WBPaper00061340; WBPaper00065841
- unc-7 (Innexin;Innexin unc-7): WBPaper00034741
- unc-8 (Degenerin unc-8): WBPaper00060815 | enriched, WBPaper00061340; WBPaper00065841
- unc-9 (Innexin;Innexin unc-9): WBPaper00034741
- vab-8 (Kinesin-like protein vab-8): WBPaper00003058
- zfh-2 (Zinc Finger and Homeobox;Zinc finger homeobox protein 4;Zinc finger protein): WBPaper00060123 | enriched, WBPaper00061340; WBPaper00065841

Genes expressed here: WBPaper00060123 (13):
- ceh-58 (Homeobox domain-containing protein)
- ceh-38 (Homeobox protein ceh-38;One cut domain family member)
- ceh-39 (Homeobox protein ceh-39)
- ceh-82 (Homeobox domain-containing protein)
- ceh-21 (Homeobox protein ceh-21)
- ceh-18 (Homeobox protein ceh-18;POU domain protein)
- ceh-41 (Homeobox domain-containing protein)
- ceh-88 (Homeobox domain-containing protein)
- ceh-74 (Homeobox domain-containing protein)
- vab-3 (Paired box protein 6 homolog)
- ceh-30 (Homeobox protein ceh-30)
- ceh-100 (Homeobox domain-containing protein)
- ceh-48 (One cut domain family member)

Genes expressed here: enriched, WBPaper00061340 (248):
nlf-1, nssp-60, unc-53, C11H1.7, rmd-6, F21D9.11, lipl-4, hil-7, rab-19, F47B10.8, R04E5.7, his-35, R02D5.1, his-41, hinf-1, irld-47, frm-3, T05B11.7, max-1, T08G11.3, oig-5, msh-5, Y67A10A.7, npr-22, ZK287.1,
nca-2, C29H12.6, mab-21, F45E1.1, T13C5.6, C17H12.12, spig-12, B0286.1, ncs-2, nlp-56, syd-1, nmtn-1, F21D5.9, fbxa-167, ben-1, inx-1, F47D12.3, C56G2.4, ZC443.3, ptp-3, acly-2, T10B5.4, clc-25, unc-24, col-108,
sbt-1, bkip-1, flp-5, unc-115, F23A7.1, ZK177.1, twk-30, pes-23, F17C8.3, F29B9.12, K08C9.5, fbxb-119, snt-4, egl-46, pmp-3, math-15, C13F10.1, Y17G9B.2, fbxb-77, C05E11.3, ccdc-149, lntl-1, C03A3.1, ZK742.6, fkb-8,
str-81, Y53F4B.43, oxy-5, C36B1.11, ZK1010.10, cpd-2, gpb-1, F38B6.6, F10E7.9, tbc-7, rilp-1, fem-1, F10C2.3, rga-9, F39B2.3, C11D2.3, aptf-2, jkk-1, gpr-158, F38B6.3, B0361.11, Y54E10BL.3, T19C3.3, F36H1.11, srsx-16,
T04F8.9, F26F12.3, fmi-1, Y32H12A.6, C10A4.3, fbxb-63, vtip-1, slc-17.1, fkh-2, cls-3, F33E2.10, R07A4.2, acy-1, cdh-9, unc-58, aqp-7, hst-3.2, unc-76, wrk-1, ZC443.4, T28D9.1, gpa-9, cank-26, his-37, unc-69,
ZK6.8, C05D10.4, fut-4, gbb-1, Y73F8A.5, T16A9.5, C27B7.9, sulp-2, syg-2, cmd-1, nssp-30, irld-24, W04A8.4, Y82E9BL.2, Y6G8.16, B0250.18, cest-3, sad-1, mab-20, C54F6.5, mfsd-6, bug-1, F52B10.3, lrch-1, C09F5.3,
sdn-1, arrd-4, K12H6.9, C42D4.18, pod-1, C31H1.1, Y48E1C.2, F54E4.3, nlp-57, lfi-1, sul-1, F15G9.1, hmr-1, Y32H12A.7, M176.5, Y87G2A.25, tsp-14, Y57G11C.22, eva-1, lelo-3, T23F2.3, Y106G6G.4, F13E9.11, trpp-9, H11E01.3,
eat-16, F55C10.5, ctbp-1, jnk-1, tppp-1, vhp-1, pbo-4, Y71F9B.13, taf-7.2, acr-14, tiam-1, srx-80, sra-17, C16D9.6, zig-9, jip-1, F29A7.4, ser-6, uev-1, lim-9, ric-19, Y110A2AL.4, gpc-2, iglr-3, magu-3,
sra-11, F44F4.15, rsf-1, C31H5.5, unc-1, C04E7.3, nlr-1, F56F10.2, F18E3.11, F48E3.6, Y64G10A.7, W05H12.1, casy-1, unc-130, bris-1, C17H12.3, K09F5.6, Y32H12A.8, far-1, Y51H4A.1, Y34D9A.8, K08D8.6, syg-1, F16B3.3, dsh-1,
cdh-1, B0228.1, K12H6.4, cutl-26, gap-2, blos-8, F58H1.5, nhr-190, M195.2, W01B6.3, hmg-11, chil-20, F28E10.1, hlh-13, calf-1, cdh-4, T25F10.3, glr-1, hda-11, hum-5, tag-180, W03D8.9, C15C8.5

Genes expressed here: enriched, WBPaper00061340; WBPaper00065841 (43):
- acc-1 (Acetylcholine-gated chloride channel subunit acc-1;Ligand-gated ion channel 50)
- agr-1 (Agrin)
- apt-9 (ADP-ribosylation factor-binding protein GGA1)
- ceh-9 (Homeobox protein ceh-9)
- cest-19 (Carboxylesterase type B domain-containing protein)
- cfz-2 (Frizzled-2)
- cpna-5 (Copine family protein 5)
- F46B6.2 (uncharacterized protein)
- glr-5 (GLutamate Receptor family (AMPA))
- H43I07.4 (uncharacterized protein)
- hot-8 (Protein quiver)
- hsp-70 (Heat shock protein 70)
- igcm-4 (receptor protein-tyrosine kinase)
- iglr-1 (Ig-like domain-containing protein)
- K07C11.7 (Calcineurin-like phosphoesterase domain-containing protein;UPF0046 protein K07C11.7)
- kvs-2 (BTB domain-containing protein)
- lgc-47 (Ligand-gated ion channel 50)
- lgc-52 (Ligand-gated ion channel 50)
- lin-2 (Protein lin-2)
- lron-5 (LRRCT domain-containing protein)
- marc-5 (RING-CH-type domain-containing protein)
- nlp-64 (Neuropeptide-Like Protein)
- nlp-9 (Neuropeptide-Like Protein)
- nrx-1 (Neurexin-3-beta)
- nssp-23 (uncharacterized protein)
- nssp-40 (Protein quiver)
- nssp-52 (Neuropeptide-Like Protein)
- R12B2.8 (ORF6)
- rig-5 (Ig-like domain-containing protein)
- rig-6 (Contactin rig-6)
- rpy-1 (43 kDa receptor-associated protein of the synapse homolog)
- sng-1 (Synaptogyrin homolog 1)
- sol-2 (CUB domain-containing protein)
- sto-2 (Stomatin-2)
- T27A10.2 (uncharacterized protein)
- tsp-20 (Tetraspanin)
- tsp-7 (Tetraspanin)
- unc-3 (Transcription factor unc-3)
- Y51F10.4 (Aa_trans domain-containing protein;Amino acid transporter transmembrane domain-containing protein)
- Y73B6BL.270 (uncharacterized protein)
- zag-1 (Zinc finger E-box-binding homeobox protein zag-1)
- ZC487.1 (ATP-grasp domain-containing protein)
- ZK265.7 (NAM-associated domain-containing protein)

Genes expressed here: enriched, WBPaper00065841 (144):
T12D8.9 frpr-18 ZC178.2 K07D4.4 ZK1067.4 srdf-2.2 F08G5.19 tag-68 C26G2.2 del-1 acc-4 F46C8.3 T01C1.4 glb-7 gar-2 efn-4 srlf-7 Y67H2A.9 srsy-2 F53F8.6 try-4 glb-11 W05F2.8 F59B8.1 ace-3
mgl-2 arrd-6 unc-75 C38C3.6 tkr-3 C33H5.16 R13H4.6 flp-7 sup-9 F19C6.3 sod-4 M03E7.1 nssp-77 sol-1 egl-36 nlp-50 unc-49 mec-1 F08G5.3 mtcl-1 nssp-15 stg-1 C50H11.13 twk-48 Y57G11B.4
gar-1 AH9.6 somi-1 gap-1 snt-7 flp-19 Y47A7.2 F20B6.4 Y39A3B.1 gcy-34 srt-49 nssp-58 sre-4 K01A6.6 ZK353.10 F59A7.14 pdf-1 twk-29 flp-2 vab-19 cah-5 lron-6 Y73E7A.3 chst-1 lron-9
sru-26 C48E7.6 msa-1 Y22D7AR.12 twk-49 exp-2 nhr-158 zyx-1 ZK1307.7 dnj-4 pll-1 F49E10.4 twk-43 F46C5.2 kvs-1 Y53F4B.51 lron-14 W05E10.2 pde-1 twk-35 T26C5.2 glb-4 srab-7 fbxa-125 nssp-11
him-6 tmc-1 frpr-11 glc-2 dop-4 maf-1 T15B12.1 ser-4 asic-1 ZC155.2 unc-77 Y52B11A.4 T01B10.5 mec-9 trp-2 irk-3 lron-15 Y41E3.465 rbf-1 twk-13 H04M03.12 F36G3.3 F16C3.1 ZK1055.2 nssp-33
M02E1.4 rhgf-1 mom-5 gopc-1 cpin-1 glb-20 pgp-8 F09B9.5 H39E23.2 Y18H1A.18 C24D10.49 ZC487.2 gbb-2 hch-1 Y53F4B.12 K02A2.5 neto-1 lgc-42 ugt-50
